Yy1 (YY1 transcription factor)
Mus musculus, DoRothEA

Confidence scale: A (highest, curated) to E (lowest, predicted from motifs or co-expression)

Confidence A, negative mode of regulation (28):
Afg1l, Atp13a1, Cep43, Crebbp, Cxcr4, Dnaja3, Epas1, Fas, Fdps, Hnrnpl, Ifnb1, Irak1, Kat6a, Ldlr, Micu2, Mkln1, Mrps10, Mrps18b, Pbdc1, Ppp2r1a, Psmd8, Ranbp10, Raver1, Rprd2, Snx27,
Spns1, Srp68, Ttc17

Confidence A, positive mode of regulation (40):
- Ep300 (E1A binding protein p300)
- Coq9 (coenzyme Q9)
- Il5 (interleukin 5)
- Oprm1 (opioid receptor, mu 1)
- Ada (adenosine deaminase)
- Erbb2 (erb-b2 receptor tyrosine kinase 2)
- Wdr82 (WD repeat domain containing 82)
- Myc (Myc proto-oncogene, bHLH transcription factor)
- Nars1 (asparaginyl-tRNA synthetase 1)
- Cdk5rap2 (CDK5 regulatory subunit associated protein 2)
- Hspa5 (heat shock protein family A (Hsp70) member 5)
- Hsf1 (heat shock factor 1)
- Prdm2 (PR domain containing 2, with ZNF domain)
- Hcfc1 (host cell factor C1)
- Dek (DEK proto-oncogene)
- Mrpl46 (mitochondrial ribosomal protein L46)
- Dnajb4 (DnaJ heat shock protein family (Hsp40) member B4)
- Rnf40 (ring finger protein 40)
- Mrps24 (mitochondrial ribosomal protein S24)
- Atxn10 (ataxin 10)
- Manf (mesencephalic astrocyte-derived neurotrophic factor)
- Actr5 (ARP5 actin-related protein 5)
- Hacd2 (3-hydroxyacyl-CoA dehydratase 2)
- Trp53 (transformation related protein 53)
- Pak4 (p21 (RAC1) activated kinase 4)
- Aph1a (aph1 homolog A, gamma secretase subunit)
- Ccdc43 (coiled-coil domain containing 43)
- Ptpa (protein phosphatase 2 protein activator)
- Trp73 (transformation related protein 73)
- Rab3gap1 (RAB3 GTPase activating protein subunit 1)
- Lss (lanosterol synthase)
- Egfr (epidermal growth factor receptor)
- Top3a (topoisomerase (DNA) III alpha)
- Ctcf (CCCTC-binding factor)
- Nr3c1 (nuclear receptor subfamily 3, group C, member 1)
- Cpsf2 (cleavage and polyadenylation specific factor 2)
- Rnf26 (ring finger protein 26)
- Dlg1 (discs large MAGUK scaffold protein 1)
- Nos2 (nitric oxide synthase 2, inducible)
- Coq5 (coenzyme Q5 methyltransferase)
